platelet activating factor receptor activity
Xenopus tropicalis, Gene Ontology annotations

Combining with platelet activating factor to initiate a change in cell activity.

Identifier: GO:0004992
Synonyms: PAF receptor activity
Parent terms: is a G protein-coupled receptor activity
Aspect: molecular function
Evidence codes: IEA electronic annotation

Genes annotated directly (1):
- ptafr (platelet activating factor receptor): enables, IEA
